GO term: pentose-phosphate shunt
Species: Arabidopsis thaliana
Database: Gene Ontology annotations
Description: The metabolic process in which glucose-6-phosphate is oxidized to form carbon dioxide (CO2) and ribulose 5-phosphate, coupled to reduction of NADP+ to NADPH; ribulose 5-P then enters a series of reactions that can yield biosynthetic precursors (ribose-5-phosphate and erythrose-4-phosphate) and glycolytic intermediates (fructose-6-phosphate and glyceraldehyde-3-phosphate).
Identifier: GO:0006098
Synonyms: hexose monophosphate pathway; pentose phosphate pathway; pentose phosphate shunt; pentose-phosphate pathway
Parent terms: is a NADPH regeneration; is a glucose 6-phosphate metabolic process
Child terms with annotated genes: pentose-phosphate shunt, oxidative branch (15); pentose-phosphate shunt, non-oxidative branch (6)
Aspect: biological process
Evidence codes: IBA biological aspect of ancestor; IEA electronic annotation

Genes annotated directly (2):
- AT3G60750 (Transketolase): involved in, IBA
- AT2G45290 (Transketolase): involved in, IBA

Genes annotated directly: involved in, IEA (22):
- AT1G12230 (Aldolase superfamily protein)
- AT1G63290 (Aldolase-type TIM barrel family protein)
- AT1G64190 (6-phosphogluconate dehydrogenase family protein)
- AT3G01850 (Aldolase-type TIM barrel family protein)
- AT3G02360 (6-phosphogluconate dehydrogenase family protein)
- AT5G41670 (6-phosphogluconate dehydrogenase family protein)
- AT5G44520 (NagB/RpiA/CoA transferase-like superfamily protein)
- EMB2024 (NagB/RpiA/CoA transferase-like superfamily protein)
- EMB3119 (Ribose 5-phosphate isomerase, type A protein)
- G6PD1 (glucose-6-phosphate dehydrogenase 1)
- G6PD2 (glucose-6-phosphate dehydrogenase 2)
- G6PD3 (glucose-6-phosphate dehydrogenase 3)
- G6PD5 (glucose-6-phosphate dehydrogenase 5)
- G6PD6 (glucose-6-phosphate dehydrogenase 6)
- PGL1 (6-phosphogluconolactonase 1)
- PGL2 (6-phosphogluconolactonase 2)
- PGL4 (6-phosphogluconolactonase 4)
- PGL5 (6-phosphogluconolactonase 5)
- RPE (D-ribulose-5-phosphate-3-epimerase)
- RPI2 (ribose-5-phosphate isomerase 2)
- RSW10 (Ribose 5-phosphate isomerase, type A protein)
- TRA2 (Aldolase-type TIM barrel family protein)

Further genes annotated to more specific terms (2):
G6PD4, NADP-ME2
